Term: ICD10:M340
Species: Homo sapiens
Database: DISEASES (Jensen lab), knowledge channel; confidence from 1 to 5

Genes annotated directly: confidence 5, MedlinePlus (6):
- IRF5 (interferon regulatory factor 5)
- BLK (BLK proto-oncogene, Src family tyrosine kinase)
- TNFSF4 (TNF superfamily member 4)
- PTPN22 (protein tyrosine phosphatase non-receptor type 22)
- BANK1 (B cell scaffold protein with ankyrin repeats 1)
- STAT4 (signal transducer and activator of transcription 4)
